Organism: Caenorhabditis elegans
Source: Alliance of Genome Resources disease annotations
Evidence codes: IEA electronic annotation

Associated genes (1):
- pbs-2 (Proteasome subunit beta): implicated via orthology, IEA based on PSMB10 (Hsa)

Disease: proteosome-associated autoinflammatory syndrome 5
A proteasome-associated autoinflammatory syndrome that is characterized by recurrent, polymorphic disseminated cutaneous rash with annular lesions, non-specific lymphocytic infiltration, fever, failure to thrive, persistent hepatosplenomegaly, emaciated face, long slender fingers, levated acute-phase reactants and microcytic anemia and that has material basis in homozygous mutation in the PSMB10 gene on chromosome 16q22.
Identifier: DOID:0060919
Synonyms: PRAAS5; PROTEASOME-ASSOCIATED AUTOINFLAMMATORY SYNDROME 5
Parent terms: is a autosomal recessive disease; is a proteasome-associated autoinflammatory syndrome
